Gypsophila vaccaria: curated Gene Ontology annotations
Source: UniProt-GOA
Evidence codes: EXP inferred from experiment

rRNA N-glycosylase activity (molecular function, GO:0030598)
- Q7M1L6 (rRNA N-glycosylase sapovaccarin-S1): enables, EXP PMID:7737197; enables, EXP PMID:35878187
- C0HM39 (rRNA N-glycosylase sapovaccarin-S2): enables, EXP PMID:35878187
